Organism: Gallus gallus
Source: Gene Ontology annotations
Aspect: molecular function
Evidence codes: IEA electronic annotation

Genes annotated directly (1):
- SLC43A2 (solute carrier family 43 member 2): enables, IEA

GO term: L-methionine transmembrane transporter activity
Enables the transfer of L-methionine from one side of a membrane to the other. L-methionine is 2-amino-4-(methylthio)butanoic acid.
Identifier: GO:0015191
Parent terms: is a L-amino acid transmembrane transporter activity; is a methionine transmembrane transporter activity
